# rRNA (adenine-N6,N6-)-dimethyltransferase activity

Organism: Macaca mulatta
Source: Gene Ontology annotations
Aspect: molecular function
Evidence codes: IBA biological aspect of ancestor; IEA electronic annotation

Catalysis of the dimethylation of two adjacent adenine residues in a rRNA, using S-adenosyl-L-methionine as a methyl donor.

Genes annotated directly (4):
- DIMT1 (DIM1 rRNA methyltransferase and ribosome maturation factor): enables, IEA; IBA
- METTL25B (methyltransferase like 25B): enables, IEA
- TFB1M (transcription factor B1, mitochondrial): enables, IBA; IEA
- TFB2M (transcription factor B2, mitochondrial): enables, IBA; IEA

Identifier: GO:0000179
Synonyms: 18S rRNA dimethylase activity; dimethyladenosine transferase activity; S-adenosylmethionine-6-N', N'-adenosyl(rRNA) dimethyltransferase activity
Parent terms: is a N-methyltransferase activity; is a rRNA (adenine) methyltransferase activity
Child terms with annotated genes: 18S rRNA (adenine(1779)-N(6)/adenine(1780)-N(6))-dimethyltransferase activity (1)
